# Elf4

Organism: Mus musculus
Source: miEAA, TransmiR Transcription factors precursor

microRNAs (258):
mmu-mir-101c, mmu-mir-103-1, mmu-mir-106b, mmu-mir-1190, mmu-mir-1192, mmu-mir-1198, mmu-mir-12180, mmu-mir-12187, mmu-mir-12191, mmu-mir-12196, mmu-mir-12201, mmu-mir-12202, mmu-mir-126a, mmu-mir-128-1, mmu-mir-140, mmu-mir-146b, mmu-mir-148b, mmu-mir-151, mmu-mir-155, mmu-mir-1668, mmu-mir-1839, mmu-mir-185, mmu-mir-186, mmu-mir-1893, mmu-mir-1894,
mmu-mir-1903, mmu-mir-1907, mmu-mir-1929, mmu-mir-1933, mmu-mir-1934, mmu-mir-1945, mmu-mir-1948, mmu-mir-1950, mmu-mir-1951, mmu-mir-1953, mmu-mir-1956, mmu-mir-1958, mmu-mir-1964, mmu-mir-1970b, mmu-mir-1982, mmu-mir-1b, mmu-mir-207, mmu-mir-21a, mmu-mir-22, mmu-mir-223, mmu-mir-23a, mmu-mir-23b, mmu-mir-24-1, mmu-mir-24-2, mmu-mir-25,
mmu-mir-26b, mmu-mir-27a, mmu-mir-27b, mmu-mir-2861, mmu-mir-28a, mmu-mir-301a, mmu-mir-3057, mmu-mir-3062, mmu-mir-3064, mmu-mir-3066, mmu-mir-3068, mmu-mir-3069, mmu-mir-3077, mmu-mir-3082, mmu-mir-3083b, mmu-mir-3084-1, mmu-mir-3084-2, mmu-mir-3091, mmu-mir-3092, mmu-mir-3097, mmu-mir-3098, mmu-mir-30c-1, mmu-mir-30e, mmu-mir-3101, mmu-mir-3109,
mmu-mir-320, mmu-mir-326, mmu-mir-33, mmu-mir-338, mmu-mir-3473e, mmu-mir-3473f, mmu-mir-3473g, mmu-mir-3569, mmu-mir-3572, mmu-mir-3960, mmu-mir-3971, mmu-mir-423, mmu-mir-466j, mmu-mir-484, mmu-mir-486a, mmu-mir-491, mmu-mir-5100, mmu-mir-5103, mmu-mir-5107, mmu-mir-511, mmu-mir-5113, mmu-mir-5116, mmu-mir-5125, mmu-mir-5135, mmu-mir-5136,
mmu-mir-5615-1, mmu-mir-5618, mmu-mir-5620, mmu-mir-5621, mmu-mir-5622, mmu-mir-5623, mmu-mir-5625, mmu-mir-5627, mmu-mir-6345, mmu-mir-6359, mmu-mir-6361, mmu-mir-6371, mmu-mir-6376, mmu-mir-6391, mmu-mir-6399, mmu-mir-6400, mmu-mir-6418, mmu-mir-6516, mmu-mir-652, mmu-mir-6541, mmu-mir-671, mmu-mir-6769b, mmu-mir-686, mmu-mir-6897, mmu-mir-6900,
mmu-mir-6902, mmu-mir-6905, mmu-mir-6910, mmu-mir-6911, mmu-mir-6912, mmu-mir-6913, mmu-mir-6914, mmu-mir-6915, mmu-mir-6919, mmu-mir-6921, mmu-mir-6922, mmu-mir-6926, mmu-mir-6927, mmu-mir-6928, mmu-mir-6929, mmu-mir-6931, mmu-mir-6936, mmu-mir-6939, mmu-mir-6942, mmu-mir-6943, mmu-mir-6946, mmu-mir-6948, mmu-mir-695, mmu-mir-6953, mmu-mir-6954,
mmu-mir-6955, mmu-mir-6957, mmu-mir-6960, mmu-mir-6962, mmu-mir-6966, mmu-mir-6967-1, mmu-mir-6967-2, mmu-mir-697, mmu-mir-6970, mmu-mir-6971, mmu-mir-6975, mmu-mir-6976, mmu-mir-6979, mmu-mir-698, mmu-mir-6980, mmu-mir-6981, mmu-mir-6984, mmu-mir-6985, mmu-mir-6987, mmu-mir-6989, mmu-mir-6990, mmu-mir-6992, mmu-mir-6993, mmu-mir-6996, mmu-mir-6998,
mmu-mir-6999, mmu-mir-700, mmu-mir-7001, mmu-mir-7002, mmu-mir-7003, mmu-mir-7008, mmu-mir-7009, mmu-mir-7011, mmu-mir-7012, mmu-mir-7014, mmu-mir-7015, mmu-mir-7017, mmu-mir-702, mmu-mir-7022, mmu-mir-7023, mmu-mir-7026, mmu-mir-7027, mmu-mir-7034, mmu-mir-7036a, mmu-mir-7037, mmu-mir-704, mmu-mir-7040, mmu-mir-7045, mmu-mir-7047, mmu-mir-7050,
mmu-mir-7051, mmu-mir-7052, mmu-mir-7054, mmu-mir-7057, mmu-mir-7059, mmu-mir-706, mmu-mir-7061, mmu-mir-7063, mmu-mir-7064, mmu-mir-7067, mmu-mir-7068, mmu-mir-7069, mmu-mir-707, mmu-mir-7073, mmu-mir-7081, mmu-mir-7085, mmu-mir-7086, mmu-mir-7089, mmu-mir-709, mmu-mir-7115, mmu-mir-7116, mmu-mir-719, mmu-mir-7219, mmu-mir-7235, mmu-mir-7237,
mmu-mir-761, mmu-mir-7646, mmu-mir-7647, mmu-mir-7650, mmu-mir-7655, mmu-mir-7656, mmu-mir-7663, mmu-mir-7668, mmu-mir-7669, mmu-mir-7670, mmu-mir-7671, mmu-mir-7672, mmu-mir-7674, mmu-mir-7675, mmu-mir-7676-1, mmu-mir-7676-2, mmu-mir-7677, mmu-mir-7682, mmu-mir-8092, mmu-mir-8094, mmu-mir-8098, mmu-mir-8102, mmu-mir-8103, mmu-mir-8106, mmu-mir-8107,
mmu-mir-8111, mmu-mir-8112, mmu-mir-8116, mmu-mir-8118, mmu-mir-872, mmu-mir-877, mmu-mir-93, mmu-mir-9769
